Disease: autosomal recessive chronic granulomatous disease 2
Species: Xenopus tropicalis
Database: Alliance of Genome Resources disease annotations
Description: A chronic granulomatous disease characterized by autosomal recessive inheritance that has material basis in mutation in the NCF2 gene on chromosome 1q25.
Identifier: DOID:0070191
Synonyms: autosomal recessive CGD, cytochrome B-positive, type II; autosomal recessive chronic granulomatous disease, cytochrome B-positive, type 2; autosomal recessive chronic granulomatous disease cytochrome b-positive type II; CDG2; CGD2; chronic granulomatous disease due to deficiency of NCF-2
Parent terms: is a autosomal recessive disease; is a chronic granulomatous disease
Evidence codes: IEA electronic annotation

Associated genes (1):
- ncf2 (neutrophil cytosolic factor 2): implicated via orthology, IEA based on NCF2 (Hsa)
